# L-phenylalanine biosynthetic process

Organism: Arabidopsis thaliana
Source: Gene Ontology annotations
Aspect: biological process
Evidence codes: IBA biological aspect of ancestor; IEA electronic annotation; IGI genetic interaction; IMP mutant phenotype

The chemical reactions and pathways resulting in the formation of L-phenylalanine, the L-enantiomer of 2-amino-3-phenylpropanoic acid, i.e. (2S)-2-amino-3-phenylpropanoic acid.

Genes annotated directly (8):
- AAT (aspartate aminotransferase): involved in, IEA
- GCR1 (G-protein-coupled receptor 1): acts upstream of or within, IMP PMID:16415218
- GP ALPHA 1 (G protein alpha subunit 1): acts upstream of or within, IMP PMID:16415218
- MYB20 (myb domain protein 20): acts upstream of or within, IGI with MYB42, MYB85, MYB43 PMID:31871072
- MYB42 (myb domain protein 42): acts upstream of or within, IGI with MYB20, MYB85, MYB43 PMID:31871072
- MYB43 (myb domain protein 43): acts upstream of or within, IGI with MYB20, MYB42, MYB85 PMID:31871072
- MYB85 (myb domain protein 85): acts upstream of or within, IGI with MYB20, MYB42, MYB43 PMID:31871072
- PD1 (prephenate dehydratase 1): acts upstream of or within, IMP PMID:16415218 | involved in, IEA; IBA

Genes annotated directly: involved in, IEA; IBA (5):
ADT6, ADT4, ADT5, ADT2, ADT1

Identifier: GO:0009094
Synonyms: L-phenylalanine anabolism; L-phenylalanine biosynthesis; L-phenylalanine formation; L-phenylalanine synthesis
Parent terms: is a aromatic amino acid biosynthetic process; is a erythrose 4-phosphate/phosphoenolpyruvate family amino acid biosynthetic process
